Organism: Homo sapiens
Source: Harmonizome dataset TISSUES Curated Tissue Protein Expression Evidence Scores
Set type: tissue
Association: protein-tissue associations by integrating evidence from manual literature curation
Measurement: association by literature curation

Genes (11):
KCTD12, SKP1, ZNF354A, COCH, TRIOBP, TMC2, SLC44A2, OTOR, CHRNA10, SLC26A5, GSDME

Gene list: inner ear
The essential organ of hearing and equilibrium that is located in the temporal bone, is innervated by the auditory nerve, and includes the vestibule, the semicircular canals, and the cochlea. (BRENDA Tissue and Enzyme Source Ontology, BTO_0000630)
